GO term: leukotriene-C4 synthase activity
Species: Bos taurus
Database: Gene Ontology annotations
Description: Catalysis of the reaction: leukotriene C(4) = glutathione + leukotriene A(4).
Identifier: GO:0004464
Parent terms: is a carbon-sulfur lyase activity
Aspect: molecular function
Evidence codes: IBA biological aspect of ancestor; IEA electronic annotation; ISS sequence or structural similarity

Genes annotated directly (4):
- ALOX5AP (arachidonate 5-lipoxygenase activating protein): enables, IBA
- MGST2 (microsomal glutathione S-transferase 2): enables, IEA; ISS; IBA
- LTC4S (leukotriene C4 synthase): enables, IEA; ISS; IBA
- MGST3 (microsomal glutathione S-transferase 3): enables, IEA; ISS
